intellectual disability (part 2 of 2)
Rattus norvegicus, Rat Genome Database disease ontology annotations

A specific developmental disorder that involves significant limitations both in mental functioning and in adaptive behavior such as communicating, taking care of him or herself, and social skills.

Identifier: DOID:1059
Synonyms: idiocy; intellectual deficiency; INTELLECTUAL DEVELOPMENTAL DISORDER; Intellectual Development Disorder; intellectual development disorders; Intellectual Disabilities
Parent terms: is a specific developmental disorder; is a Neurobehavioral Manifestations; is a Neurodevelopmental Disorders
Child terms with annotated genes: muscular dystrophy-dystroglycanopathy type B1 (6); Birk-Barel syndrome (2); AGAT deficiency (1); deafness-dystonia-optic neuronopathy syndrome (2); Kahrizi syndrome (1); temtamy preaxial brachydactyly syndrome (1); syndromic intellectual disability (124); non-syndromic intellectual disability (41); spastic ataxia (58); cerebellar ataxia, impaired intellectual development, and dysequilibrium syndrome (4); nonprogressive cerebellar ataxia with mental retardation (6); Baraitser-Winter syndrome (2); Warburg micro syndrome (4); Van Maldergem syndrome (3); MASA syndrome (3); Simpson-Golabi-Behmel syndrome type 1 (5); Ohdo syndrome (4); autosomal dominant intellectual developmental disorder (167); autosomal recessive intellectual developmental disorder (124); hypoparathyroidism-retardation-dysmorphism syndrome (1); microcephaly with or without chorioretinopathy, lymphedema, or mental retardation (1); chromosome 15q13.3 microdeletion syndrome (3); chromosome 15q24 deletion syndrome (1); chromosome 17q11.2 deletion syndrome (2); SATB2-associated syndrome (2); Feingold syndrome (1); EAST syndrome (1); Mowat-Wilson syndrome (2); Pitt-Hopkins syndrome (4); Ritscher-Schinzel syndrome 2 (2); dicarboxylic aminoaciduria (1); cerebral cavernous malformation 2 (1); cerebral cavernous malformation 3 (1); Brunner syndrome (1); cleft lip-palate-ectodermal dysplasia syndrome (1); developmental and epileptic encephalopathy 9 (2); hypotonia-cystinuria syndrome (4); ZTTK syndrome (1); congenital disorder of deglycosylation 2 (1); CASGID syndrome (1); proximal renal tubular acidosis-ocular anomaly syndrome (1); Seckel syndrome 4 (1); autosomal recessive cutis laxa type III (2); brachycephaly, trichomegaly, and developmental delay (1); Yoon-Bellen neurodevelopmental syndrome (1); Parkinson's disease 25 (1); Schinzel-Giedion syndrome (1); chromosome 16p11.2 deletion syndrome, 593-kb (1); intellectual disability and myopathy syndrome (1); Guillouet-Gordon syndrome (1); autosomal recessive spinocerebellar ataxia 12 (1); multiple congenital anomalies-hypotonia-seizures syndrome 3 (1); Marinesco-Sjogren syndrome (2); mandibulofacial dysostosis, Guion-Almeida type (1); congenital muscular dystrophy with cataracts and intellectual disability (1); megalencephalic leukoencephalopathy with subcortical cysts 2B (1); spondyloepimetaphyseal dysplasia, Genevieve-type (1); Kleefstra syndrome (14); alopecia-mental retardation syndrome (3); mosaic variegated aneuploidy syndrome (7)
Further genes annotated only to more specific terms: 537
Evidence codes: ISO sequence orthology; ISS sequence or structural similarity

Genes annotated directly, continued:
- Lztr1: ISO from ClinVar PMID:24362817
- Magel2 (MAGE family member L2): ISO from ClinVar PMID:25473036; ISO from ClinVar PMID:25741868
- Man1a1: ISO from ClinVar PMID:24824130
- Man1b1: ISO from CTD PMID:21937992; ISO from ClinVar PMID:24348268
- Man2b1: ISO from ClinVar PMID:15035660
- Manba (mannosidase beta): ISO from ClinVar PMID:18980795
- Maoa: ISO from ClinVar PMID:25741868
- Map1b: ISO from ClinVar PMID:25741868
- Map2k1: ISO from ClinVar PMID:17704260; ISO from ClinVar PMID:25741868
- Mapk1: ISO from ClinVar PMID:25741868
- Mapk8ip3 (mitogen-activated protein kinase 8 interacting protein 3): ISO from ClinVar PMID:25741868
- Mapt: ISO from ClinVar PMID:25741868
- Mark2: ISO from ClinVar PMID:25741868
- Mast1: ISO from ClinVar PMID:25741868
- Mast3: ISO from ClinVar PMID:25741868
- Mau2: ISO from ClinVar PMID:25741868
- Mbd5: ISO from ClinVar PMID:17847001; ISO from ClinVar PMID:23422940
- Mboat7: ISO from ClinVar PMID:25741868
- Mbtps2: ISO from ClinVar PMID:25741868
- Mc4r: ISO from ClinVar PMID:10199800
- Mcc: ISO from CTD PMID:8071957
- Mcph1: ISO from ClinVar PMID:20949544; ISO from ClinVar PMID:25741868
- Mea1: ISO from ClinVar PMID:18414213
- Mecp2: ISO from ClinVar PMID:10508514; ISO from CTD PMID:19921286
- Med1: ISO from ClinVar PMID:25741868
- Med12: ISO from ClinVar PMID:10405444; ISO from ClinVar PMID:25741868
- Med12l: ISO from ClinVar PMID:24985125
- Med13: ISO from ClinVar PMID:25741868
- Med13l: ISO from CTD PMID:21937992; ISO from ClinVar PMID:25167861
- Med14: ISO from ClinVar PMID:25741868
- Med17: ISO from ClinVar PMID:25741868
- Med19: ISO from ClinVar PMID:25741868
- Med23: ISO from ClinVar PMID:25741868
- Med27: ISO from ClinVar PMID:25741868
- Mef2c: ISO from ClinVar PMID:19592390; ISO from CTD PMID:20412115
- Meis2 (Meis homeobox 2): ISO from ClinVar PMID:25741868
- Met: ISO from ClinVar PMID:25741868
- Metap1: ISO from ClinVar PMID:32764695
- Mettl23: ISO from CTD PMID:24626631; ISO from ClinVar PMID:25741868
- Mfsd2a: ISO from CTD PMID:26005865
- Mfsd8: ISO from ClinVar PMID:25741868
- Mgme1: ISO from ClinVar PMID:25741868
- Mid2: ISO from ClinVar PMID:25741868
- Mir101a: ISO from ClinVar PMID:25741868
- Mitf: ISO from ClinVar PMID:10578055
- Mkks: ISO from ClinVar PMID:12107442
- Mks1: ISO from ClinVar PMID:16415886
- Mmachc: ISO from ClinVar PMID:16311595
- Mme: ISO from ClinVar PMID:25741868
- Mocs1: ISO from ClinVar PMID:25741868
- Morc2: ISO from ClinVar PMID:25741868
- Morc4: ISO from ClinVar PMID:25741868
- Mpdu1: ISO from ClinVar PMID:25741868
- Mpo: ISO from ClinVar PMID:15108282
- Mpzl2: ISO from ClinVar PMID:25741868
- Mrpl36: ISO from ClinVar PMID:25741868
- Mrps34: ISO from ClinVar PMID:25741868
- Mrtfb: ISO from ClinVar PMID:25741868
- Msl3: ISO from ClinVar PMID:25741868
- mt-Cytb: ISO from ClinVar PMID:10502593
- Mtfmt: ISO from ClinVar PMID:21907147
- Mthfr: ISO from ClinVar PMID:25741868
- Mto1: ISO from ClinVar PMID:22608499
- Mtor: ISO from ClinVar PMID:23636326
- Mtr: ISO from ClinVar PMID:12068375
- Mybpc3: ISO from ClinVar PMID:15519027
- Mycbp2: ISO from ClinVar PMID:25741868
- Mycn: ISO from ClinVar PMID:25741868
- Myh14: ISO from ClinVar PMID:25741868
- Myh9 (myosin, heavy chain 9): ISO from ClinVar PMID:25741868
- Myo15a: ISO from ClinVar PMID:17546645
- Myo18b: ISO from ClinVar PMID:28492532
- Myo5a: ISO from ClinVar PMID:25741868
- Myo7a: ISO from ClinVar PMID:25741868
- Myoz2: ISO from ClinVar PMID:21681106
- Myt1: ISO from ClinVar PMID:25741868
- Myt1l: ISO from ClinVar PMID:23033978
- Naa10: ISO from ClinVar PMID:24033266
- Naa15 (N(alpha)-acetyltransferase 15, NatA auxiliary subunit): ISO from ClinVar PMID:25741868; ISO from CTD PMID:28191889
- Naglu: ISO from ClinVar PMID:10094189; ISO from CTD PMID:21937992
- Nalcn: ISO from ClinVar PMID:25683120
- Nars2: ISO from ClinVar PMID:25807530
- Nav3: ISO from ClinVar PMID:25741868
- Naxd: ISO from ClinVar PMID:25741868
- Nbas: ISO from ClinVar PMID:25741868
- Nbea: ISO from ClinVar PMID:25741868
- Ncapd3: ISO from ClinVar PMID:25741868
- Nde1: ISO from ClinVar PMID:25741868
- Ndst1: ISO from CTD PMID:21937992; ISO from ClinVar PMID:25741868
- Ndufs6: ISO from ClinVar PMID:25741868
- Ndufs7: ISO from ClinVar PMID:25741868
- Ndufv1: ISO from ClinVar PMID:25741868
- Necap1: ISO from ClinVar PMID:25741868
- Nedd4l: ISO from ClinVar PMID:25741868
- Neurl4: ISO from ClinVar PMID:25741868
- Nexmif: ISO from ClinVar PMID:23615299
- Nf1: ISO from ClinVar PMID:10677298; ISO from ClinVar PMID:12807981; ISO from CTD PMID:21236316
- Nfatc1 (nuclear factor of activated T-cells 1): ISO from ClinVar PMID:25741868
- Nfia: ISO from ClinVar PMID:25741868
- Nfib: ISO from ClinVar PMID:25741868
- Nfix: ISO from ClinVar PMID:20673863; ISO from ClinVar PMID:25741868
- Ngly1: ISO from ClinVar PMID:24651605
- Nhej1: ISO from ClinVar PMID:28492532
- Nhs: ISO from ClinVar PMID:25741868
- Nipbl: ISO from ClinVar PMID:15146186
- Nlgn3: ISO from ClinVar PMID:25167861
- Nmnat1: ISO from ClinVar PMID:20301475
- Nono: ISO from ClinVar PMID:25741868; ISO PMID:26571461; ISO PMID:36653413
- Nova2: ISO from ClinVar PMID:25167861
- Npc1: ISO from ClinVar PMID:14970192
- Npr2: ISO from ClinVar PMID:25741868
- Nprl3: ISO from ClinVar PMID:25741868
- Nptn: ISO from ClinVar PMID:25741868
- Nr2f1: ISO from ClinVar PMID:25741868
- Nrxn1: ISO from CTD PMID:18057082; ISO from ClinVar PMID:21288692
- Nrxn2 (neurexin 2): ISO from ClinVar PMID:25741868
- Nsd1: ISO from ClinVar PMID:12464997; ISO from CTD PMID:12807965
- Nsd2: ISO from ClinVar PMID:25741868
- Nsdhl: ISO from ClinVar PMID:28492532
- Nsun2 (NOP2/Sun RNA methyltransferase 2): ISO from ClinVar PMID:17120046; ISO from ClinVar PMID:17576681; ISO from ClinVar PMID:18414213
- Nt5c2: ISO from ClinVar PMID:24482476
- Ntf4: ISO from CTD PMID:11357950
- Ntrk1: ISO from ClinVar PMID:25741868
- Ntrk2: ISO from ClinVar PMID:25741868
- Nubpl: ISO from ClinVar PMID:20818383
- Nudt2: ISO from ClinVar PMID:25741868
- Nus1: ISO from ClinVar PMID:25741868
- Nusap1: ISO from ClinVar PMID:25741868
- Ocrl: ISO from ClinVar PMID:21031565
- Ofd1: ISO from ClinVar PMID:25741868
- Ogt (O-linked N-acetylglucosamine (GlcNAc) transferase): ISO from ClinVar PMID:12724313
- Opa1: ISO from ClinVar PMID:17722006
- Ophn1: ISO from ClinVar PMID:25741868
- Osbpl7: ISO from ClinVar PMID:25741868
- Otc: ISO from ClinVar PMID:25741868
- Otog: ISO from ClinVar PMID:10655058
- Otx2: ISO from ClinVar PMID:22715480
- P3h2: ISO from ClinVar PMID:24172257
- P4htm: ISO from ClinVar PMID:25741868
- Pabpc1: ISO from ClinVar PMID:25741868
- Pacs1 (phosphofurin acidic cluster sorting protein 1): ISO from ClinVar PMID:25741868
- Pacs2: ISO from ClinVar PMID:17576681
- Pafah1b1: ISO from ClinVar PMID:11115846
- Pah: ISO from ClinVar PMID:10479481; ISO PMID:14654659; ISO from ClinVar PMID:25741868
- Pak3: ISO from ClinVar PMID:18523455; ISO from ClinVar PMID:25741868
- Parp1: ISO from CTD PMID:21937992
- Pax3: ISO from ClinVar PMID:18325909
- Pax6: ISO from ClinVar PMID:12634864; ISO from CTD PMID:18322702
- Pax8: ISO from ClinVar PMID:25741868
- Pcdh19: ISO from ClinVar PMID:25741868
- Pcgf2: ISO from ClinVar PMID:25533962
- Pdgfrb: ISO from ClinVar PMID:28492532
- Pdha1: ISO from ClinVar PMID:20958858
- Pdhx: ISO from CTD PMID:21937992
- Pecr: ISO from CTD PMID:21937992
- Pex5: ISO from ClinVar PMID:26220973
- Pex6: ISO from ClinVar PMID:15542397; ISO from CTD PMID:21937992
- Pex7: ISO from ClinVar PMID:17576681
- Pfas: ISO from ClinVar PMID:25741868
- Pgap1: ISO from ClinVar PMID:25741868
- Pgap3 (post-GPI attachment to proteins phospholipase 3): ISO from ClinVar PMID:25741868
- Phc1: ISO from ClinVar; ISO from ClinVar PMID:23418308
- Phf21a: ISO from ClinVar PMID:25741868
- Phf3: ISO from ClinVar PMID:25741868
- Phf6: ISO from ClinVar PMID:12415272
- Phf8: ISO from ClinVar PMID:25167861
- Phip: ISO from ClinVar PMID:25741868; ISO from CTD PMID:28191889
- Pidd1: ISO from ClinVar PMID:25741868
- Piezo2 (piezo-type mechanosensitive ion channel component 2): ISO from ClinVar PMID:25741868
- Piga: ISO from ClinVar PMID:25741868
- Pign (phosphatidylinositol glycan anchor biosynthesis, class N): ISO from ClinVar PMID:28492532
- Pigo: ISO from ClinVar PMID:25741868
- Pigt: ISO from ClinVar PMID:24906948
- Pik3ca: ISO from ClinVar PMID:15016963; ISO from ClinVar PMID:17376864
- Pik3r2: ISO from ClinVar PMID:16357568; ISO from ClinVar PMID:25741868
- Pitx2: ISO from ClinVar PMID:28492532
- Pkp2: ISO from ClinVar PMID:15489853
- Plag1: ISO from ClinVar PMID:25741868
- Plcb1: ISO from ClinVar PMID:25741868
- Pmm2: ISO from ClinVar PMID:10801058; ISO from ClinVar PMID:15844218; ISO from CTD PMID:21937992
- Pnkd (PNKD metallo-beta-lactamase domain containing): ISO from ClinVar PMID:28492532
- Pnkp: ISO from ClinVar PMID:20118933
- Pnpla6: ISO from ClinVar PMID:25741868
- Pnpla8: ISO from ClinVar PMID:25741868
- Poc5: ISO from ClinVar PMID:25642776
- Pogz: ISO from ClinVar PMID:25741868
- Pold1: ISO from ClinVar PMID:25741868
- Pole: ISO from ClinVar PMID:28492532
- Polg: ISO from ClinVar PMID:11431686; ISO from ClinVar PMID:14745080
- Polr2a: ISO from ClinVar PMID:25741868
- Polr2f: ISO from ClinVar PMID:25741868
- Polr3a: ISO from ClinVar PMID:25741868
- Polr3b: ISO from CTD PMID:21937992; ISO from ClinVar PMID:25741868
- Pomc: ISO from ClinVar PMID:28492532
- Pomt1: ISO from ClinVar PMID:17878207
- Pou3f3: ISO from ClinVar PMID:25741868
- Ppfia3: ISO from ClinVar PMID:25741868
- Ppfibp1: ISO from ClinVar PMID:25741868
- Ppm1d: ISO from ClinVar PMID:25741868
- Ppp1cb: ISO from ClinVar PMID:25741868
- Ppp1r10: ISO from ClinVar PMID:25741868
- Ppp2r1a: ISO from ClinVar PMID:25741868
- Ppp2r5c: ISO from ClinVar PMID:25741868
- Ppp2r5d: ISO from ClinVar PMID:25533962; ISO from ClinVar PMID:25741868
- Ppt1: ISO from ClinVar PMID:25741868
- Pqbp1: ISO from ClinVar PMID:21267006; ISO from ClinVar PMID:25167861
- Prdm16: ISO from ClinVar PMID:28492532
- Prickle1: ISO from ClinVar PMID:21901791
- Prickle2: ISO from ClinVar PMID:25741868
- Prkaca: ISO from ClinVar PMID:25741868
- Prkar1a: ISO from ClinVar PMID:21651393
- Prkcg: ISO from CTD PMID:21937992
- Prkcz: ISO from ClinVar PMID:25741868
- Prkra: ISO from CTD PMID:21937992
- Prmt7 (protein arginine methyltransferase 7): ISO from ClinVar PMID:25741868
- Prokr2: ISO from ClinVar PMID:20022991
- Prrt2: ISO from CTD PMID:21937992
- Prss12: ISO PMID:12459588; ISO from ClinVar PMID:25741868
- Psmd12: ISO from ClinVar PMID:25741868
- Psph: ISO from ClinVar PMID:14673469
- Ptch1: ISO from ClinVar PMID:25637381
- Ptchd1: ISO from CTD PMID:20844286; ISO from ClinVar PMID:25741868
- Pten: ISO from ClinVar PMID:10076877; ISO from ClinVar PMID:10555148; ISO from CTD PMID:11496368
- Ptpn11: ISO from ClinVar PMID:11992261; ISO from ClinVar PMID:15121796
- Ptrhd1: ISO from ClinVar PMID:25741868
- Puf60: ISO from ClinVar PMID:18059478
- Pum1: ISO from ClinVar PMID:25741868
- Pura: ISO from ClinVar PMID:24033266; ISO from ClinVar PMID:25439098
- Pus7: ISO from ClinVar PMID:25741868
- Pycr1: ISO from ClinVar PMID:19576563
- Qars1: ISO from ClinVar PMID:28492532
- Qrich1: ISO from ClinVar PMID:25741868
- Rab11a (RAB11a, member RAS oncogene family): ISO from ClinVar PMID:25741868
- Rab5c: ISO from ClinVar PMID:25741868
- Rabl6: ISO from CTD PMID:21937992
- Rac1: ISO from ClinVar PMID:25741868
- Rac3: ISO from ClinVar PMID:25741868
- Rad21: ISO from ClinVar PMID:25741868
- Raf1: ISO from ClinVar PMID:28492532
- Rai1: ISO from CTD PMID:19752160; ISO from ClinVar PMID:25167861
- Ralgds: ISO from CTD PMID:21937992
- Ranbp2: ISO from ClinVar PMID:25741868
- Rars2: ISO from ClinVar PMID:25741868
- Rbfox1: ISO from ClinVar PMID:15148587
- Rbm10: ISO from ClinVar PMID:25741868
- Reln: ISO from ClinVar PMID:25741868
- Rere: ISO from ClinVar PMID:25741868
- Rfx3 (regulatory factor X3): ISO from ClinVar PMID:25741868
- Rgs7: ISO from CTD PMID:21937992
- Rheb (Ras homolog, mTORC1 binding): ISO from ClinVar PMID:25741868
- Rhobtb2: ISO from ClinVar PMID:25741868
- Rlim (ring finger protein, LIM domain interacting): ISO from ClinVar PMID:25741868
- Rnaseh2a: ISO from ClinVar PMID:21454563
- Rnaseh2b: ISO from ClinVar PMID:16845400
- Rnu5b1: ISO from ClinVar PMID:25741868
- Rnu6atac (RNA, U6atac small nuclear): ISO from ClinVar PMID:25741868
- Robo1: ISO from ClinVar PMID:25741868
- Rogdi: ISO from ClinVar PMID:16411202; ISO from ClinVar PMID:22424600
- Rpgrip1l (Rpgrip1-like): ISO PMID:17558409
- Rps6ka3: ISO from ClinVar PMID:10094187; ISO PMID:10319851; ISO PMID:8955270
- Rreb1: ISO from ClinVar PMID:25741868
- Rtn4ip1: ISO from ClinVar PMID:28492532
- Rttn: ISO from ClinVar PMID:25741868
- Runx1t1: ISO from ClinVar PMID:25741868
- Rusc2: ISO from ClinVar PMID:25741868
- Ryr1: ISO from ClinVar PMID:25658027
- Ryr2: ISO from ClinVar PMID:25741868
- Ryr3 (ryanodine receptor 3): ISO from ClinVar PMID:10664581
- Sacs: ISO from ClinVar PMID:25741868
- Samd9: ISO from ClinVar PMID:28492532
- Samd9l: ISO from ClinVar PMID:25741868
- Sars1: ISO PMID:28236339
- Sart3: ISO from ClinVar PMID:37296101
- Satb2: ISO from ClinVar PMID:17377962; ISO from ClinVar PMID:23788249
- Sbds: ISO from ClinVar PMID:12496757
- Sc5d: ISO from CTD PMID:12189593
- Scaf4: ISO from ClinVar PMID:25741868
- Scaper: ISO from CTD PMID:21937992; ISO from ClinVar PMID:25741868
- Scarb2: ISO from ClinVar PMID:25741868
- Scn1a (sodium voltage-gated channel alpha subunit 1): ISO from ClinVar PMID:11254445; ISO from CTD PMID:28191889
- Scn2a: ISO from ClinVar PMID:18414213; ISO from ClinVar PMID:22495306; ISO from ClinVar PMID:25741868
- Scn3a: ISO from ClinVar PMID:28492532
- Scn5a: ISO from ClinVar PMID:19694019
- Scn8a: ISO from CTD PMID:16236810; ISO from ClinVar PMID:23708187; ISO from ClinVar PMID:25741868
- Sdha: ISO from ClinVar PMID:20484225; ISO from ClinVar PMID:25741868
- Sdhc: ISO from ClinVar PMID:11062460
- Sema3e: ISO from ClinVar PMID:25741868
- Sema6b: ISO from ClinVar PMID:25741868
- Set (Set nuclear proto-oncogene): ISO from ClinVar PMID:11231286; ISO from ClinVar PMID:25741868
- Setbp1: ISO from CTD PMID:20436468; ISO from ClinVar PMID:20436468
- Setd1a: ISO from ClinVar PMID:25741868
- Setd1b: ISO from ClinVar PMID:25741868
- Setd2: ISO from ClinVar PMID:25741868
- Setd5: ISO from ClinVar PMID:16757948; ISO from ClinVar PMID:24680889
- Sf3b1: ISO from ClinVar PMID:25741868
- Sgip1: ISO from ClinVar PMID:25741868
- Sgsh: ISO from ClinVar PMID:21204211
- Sh3bp2: ISO from ClinVar PMID:28492532
- Shank1: ISO from ClinVar PMID:25741868
- Shank2: ISO from CTD PMID:20473310; ISO from ClinVar PMID:20473310
- Shank3: ISO from CTD PMID:16284256; ISO from ClinVar PMID:20385823; ISO from ClinVar PMID:25167861
- Shoc2: ISO from ClinVar PMID:25741868
- Shroom4: ISO from ClinVar PMID:25741868
- Sim1: ISO from ClinVar PMID:25741868
- Sin3a: ISO from ClinVar PMID:25741868; ISO from CTD PMID:27399968
- Ski: ISO from ClinVar PMID:25741868
- Slc12a2: ISO from ClinVar PMID:25741868
- Slc13a5: ISO from ClinVar PMID:25741868
- Slc16a2: ISO PMID:15980113; ISO from ClinVar PMID:20083155
- Slc17a5 (solute carrier family 17 member 5): ISO from ClinVar PMID:24767253
- Slc18a2: ISO from ClinVar PMID:25741868
- Slc20a2: ISO from ClinVar PMID:25741868
- Slc22a5: ISO from ClinVar PMID:23430869
- Slc25a12: ISO from ClinVar PMID:17576681
- Slc25a46: ISO from ClinVar PMID:25741868
- Slc26a3 (solute carrier family 26 member 3): ISO from ClinVar PMID:16199547
- Slc2a1: ISO from ClinVar PMID:10980529; ISO from ClinVar PMID:15622525; ISO from ClinVar PMID:18606970; 1 more
- Slc31a1 (solute carrier family 31 member 1): ISO from CTD PMID:21937992
- Slc32a1: ISO from ClinVar PMID:25741868
- Slc35d1 (solute carrier family 35 member D1): ISO from ClinVar PMID:25741868
- Slc35f1: ISO from ClinVar PMID:24824130
- Slc39a14: ISO from ClinVar PMID:25741868
- Slc45a2: ISO from ClinVar PMID:14961451
- Slc4a10 (solute carrier family 4 member 10): ISO from CTD PMID:18413482
- Slc6a1: ISO from ClinVar PMID:25741868
- Slc6a20a: ISO from ClinVar; ISO from ClinVar PMID:25741868
- Slc6a8: ISO from ClinVar PMID:15154114 | susceptibility, ISO PMID:11898126
- Slc9a6: ISO from ClinVar PMID:25741868
- Smad3 (SMAD family member 3): ISO from ClinVar PMID:25741868
- Smad4: ISO from ClinVar PMID:11977156
- Smarca2: ISO from ClinVar PMID:22366787
- Smarca4: ISO from ClinVar PMID:22426308; ISO from ClinVar PMID:25741868
- Smarca5: ISO from ClinVar PMID:25741868
- Smarcal1: ISO from ClinVar PMID:11799392
- Smarcb1: ISO from ClinVar PMID:23906836
- Smarcc2: ISO from ClinVar PMID:25741868
- Smarce1: ISO from ClinVar PMID:25741868
- Smc1a: ISO from ClinVar PMID:17273969
- Smc3: ISO PMID:25655089; ISO from ClinVar PMID:25741868
- Smn1: ISO from ClinVar PMID:25741868
- Smpd1: ISO from ClinVar PMID:15877209
- Smpd4: ISO from ClinVar PMID:25741868
- Snap25: ISO from ClinVar PMID:25741868
- Sncb: ISO from ClinVar PMID:15365127
- Snw1: ISO from ClinVar PMID:25741868
- Snx14: ISO from ClinVar PMID:25439728; ISO from CTD PMID:25848753
- Son: ISO from ClinVar PMID:25741868
- Sos1 (SOS Ras/Rac guanine nucleotide exchange factor 1): ISO from ClinVar PMID:17143282
- Sox11: ISO from ClinVar PMID:25741868
- Sox4: ISO from ClinVar PMID:30661772
- Sox5: ISO from ClinVar PMID:25741868
- Sox6 (SRY-box transcription factor 6): ISO from ClinVar PMID:25741868
- Sp9: ISO from ClinVar PMID:25741868
- Spen: ISO from ClinVar PMID:25741868
- Spg11: ISO from ClinVar PMID:18067136
- Spop: ISO from ClinVar PMID:25741868
- Spr: ISO from ClinVar PMID:25741868
- Spred1: ISO from ClinVar PMID:19920235
- Sptan1: ISO from ClinVar PMID:25741868
- Sptbn1 (spectrin, beta, non-erythrocytic 1): ISO from ClinVar PMID:25741868
- Sptbn2: ISO from ClinVar PMID:25741868
- Sqstm1: ISO from ClinVar PMID:25741868
- Srcap: ISO from ClinVar PMID:25741868
- Srd5a3: ISO from CTD PMID:21937992; ISO from ClinVar PMID:21937992
- Srgap3: ISO from CTD PMID:21082655; ISO from ClinVar PMID:25741868
- Srrt: ISO from ClinVar PMID:25741868
- Srsf1: ISO from ClinVar PMID:25741868
- St3gal3: ISO from ClinVar PMID:25741868
- St3gal5: ISO from ClinVar PMID:18414213
- Stag1: ISO from ClinVar PMID:25741868; ISO from CTD PMID:28191889
- Stag2: ISO from ClinVar PMID:25741868
- Stard9 (StAR-related lipid transfer domain containing 9): ISO from ClinVar PMID:25741868
- Stil: ISO from ClinVar PMID:25741868
- Stra6: ISO from CTD PMID:17273977
- Strada: ISO from ClinVar PMID:25741868
- Stx1a: ISO from ClinVar PMID:25741868
- Stx7: ISO from ClinVar PMID:26395554
- Stxbp1: ISO from ClinVar PMID:20887364; ISO from ClinVar PMID:21770924
- Surf1: ISO from ClinVar PMID:10443880; ISO from CTD PMID:21937992
- Svbp: ISO from ClinVar PMID:25741868
- Syn1: ISO from ClinVar PMID:25741868
- Syne1: ISO from ClinVar PMID:23352163
- Syngap1: ISO from CTD PMID:21076407; ISO from ClinVar PMID:21237447; ISO from ClinVar PMID:23161826; 1 more
- Sypl1: ISO from ClinVar PMID:25741868
- Syt1: ISO from ClinVar PMID:15456828
- Syvn1: ISO from ClinVar PMID:25741868
- Szt2: ISO from ClinVar PMID:23932106
- Taf1: ISO from ClinVar PMID:25741868
- Taf2: ISO from CTD PMID:21937992
- Tanc2: ISO from ClinVar PMID:23033978
- Tango2: ISO from ClinVar PMID:25741868
- Taok1 (TAO kinase 1): ISO from ClinVar PMID:25741868
- Tars2: ISO from ClinVar PMID:25741868
- Tbc1d24: ISO from ClinVar PMID:23526554
- Tbcd: ISO from ClinVar PMID:25741868; ISO from CTD PMID:27666370
- Tbck: ISO from ClinVar PMID:16199547
- Tbl1xr1: ISO from ClinVar PMID:25741868
- Tbr1: ISO from ClinVar PMID:25741868
- Tcf20: ISO from ClinVar PMID:25741868
- Tcf4: ISO from ClinVar PMID:12032737; ISO from ClinVar PMID:18728071
- Tcf7l2: ISO from ClinVar PMID:25741868
- Tecpr2: ISO from ClinVar PMID:25741868
- Tert: ISO from ClinVar PMID:21483807
- Tet3: ISO from ClinVar PMID:25741868
- Tfe3: ISO from ClinVar PMID:25741868
- Tg: ISO from ClinVar PMID:10403171
- Tgfb3: ISO from ClinVar PMID:25741868
- Tgfbi (transforming growth factor, beta induced): ISO from ClinVar PMID:11923233
- Tgfbr2: ISO from ClinVar PMID:18781618
- Th: ISO PMID:18823370; ISO from CTD PMID:21937992; ISO from ClinVar PMID:25741868
- Thoc2 (THO complex subunit 2): ISO from ClinVar PMID:25741868
- Thoc6: ISO from ClinVar PMID:18414213
- Tlk2: ISO from ClinVar PMID:25741868
- Tln1 (talin 1): ISO from ClinVar PMID:25741868
- Tmco1: ISO from CTD PMID:20018682; ISO from ClinVar PMID:25741868
- Tmem132d: ISO from ClinVar PMID:25741868
- Tmem135 (transmembrane protein 135): ISO from CTD PMID:21937992
- Tmem147: ISO from ClinVar PMID:25741868
- Tmem184b: ISO from ClinVar PMID:25741868
- Tmem231: ISO from ClinVar PMID:25741868
- Tmem67: ISO from ClinVar PMID:18414213
- Tmem70: ISO from ClinVar PMID:18953340
- Tmlhe: ISO from ClinVar PMID:25741868
- Tnk2: ISO from ClinVar PMID:28492532
- Tnni2: ISO from ClinVar PMID:25741868
- Togaram1: ISO from ClinVar PMID:32453716
- Tomm70: ISO from ClinVar PMID:25741868
- Top2b: ISO from ClinVar PMID:25741868
- Tor1a: ISO from ClinVar PMID:25741868
- Tp63: ISO from ClinVar PMID:10535733
- Tpp1: ISO from ClinVar PMID:10330339; ISO from ClinVar PMID:25741868
- Traf7: ISO from ClinVar PMID:25741868
- Trappc11 (trafficking protein particle complex subunit 11): ISO from ClinVar PMID:25741868; ISO from ClinVar PMID:28492532
- Trappc4: ISO from ClinVar PMID:25741868
- Trappc9: ISO from ClinVar PMID:18414213; ISO from ClinVar PMID:2000476; ISS from MouseDO
- Trio: ISO from ClinVar PMID:25741868
- Trip12: ISO from ClinVar PMID:25741868
- Trmt1: ISO from CTD PMID:21937992; ISO from ClinVar PMID:21937992
- Trpc5 (transient receptor potential cation channel, subfamily C, member 5): ISO from ClinVar PMID:25741868
- Trpm1: ISO from ClinVar PMID:25741868
- Trpm3: ISO from ClinVar PMID:25741868
- Trrap: ISO from ClinVar PMID:25741868
- Tsc1: ISO from ClinVar PMID:25741868; ISO PMID:26408672
- Tsc2: ISO from ClinVar PMID:10205261
- Tsen2: ISO from CTD PMID:18711368
- Tsen34: ISO from CTD PMID:18711368
- Tsen54: ISO from ClinVar PMID:16470708; ISO from CTD PMID:18711368
- Tshz1: ISO from ClinVar PMID:25741868
- Tspan7: ISO from ClinVar PMID:25741868
- Tspoap1: ISO from ClinVar PMID:25741868
- Ttbk1: ISO from ClinVar PMID:25741868
- Ttc19: ISO from ClinVar PMID:25741868
- Ttc8: ISO from ClinVar PMID:16308660
- Tti1 (TELO2 interacting protein 1): ISO from ClinVar PMID:25741868
- Tti2: ISO from ClinVar; ISO from CTD PMID:21937992; ISO from ClinVar PMID:31290144
- Tuba1a: ISO from ClinVar PMID:23361065; ISO from ClinVar PMID:25741868
- Tubb3: ISO from ClinVar PMID:18414213
- Tubb4a: ISO from ClinVar PMID:18851904; ISO from ClinVar PMID:24526230
- Tubb5 (tubulin, beta 5 class I): ISO from ClinVar PMID:25741868
- Tubg1 (tubulin, gamma 1): ISO from ClinVar PMID:25741868
- Tusc3 (tumor suppressor candidate 3): ISO from ClinVar PMID:18455129; ISO from ClinVar PMID:25741868; ISO from ClinVar PMID:28492532
- Uba7 (ubiquitin-like modifier activating enzyme 7): ISO from ClinVar PMID:25741868
- Ube3b: ISO from ClinVar PMID:23687348
- Ube4a: ISO from ClinVar PMID:25741868
- Ubr5: ISO from ClinVar PMID:23029623
- Ubr7: ISO from ClinVar; ISO from CTD PMID:21937992
- Ugp2 (UDP-glucose pyrophosphorylase 2): ISO from ClinVar PMID:25741868
- Uimc1: ISO from ClinVar PMID:25741868
- Unc80: ISO from ClinVar PMID:26708751
- Upf1: ISO from ClinVar PMID:25741868
- Upf3b: ISO from ClinVar PMID:25741868
- Uroc1: ISO from CTD PMID:19304569
- Usp48 (ubiquitin specific peptidase 48): ISO from ClinVar PMID:25741868
- Usp7: ISO from ClinVar PMID:25741868
- Usp9x: ISO from ClinVar PMID:24607389; ISO from ClinVar PMID:25741868
- Vars1: ISO from ClinVar PMID:25741868
- Vars2: ISO from ClinVar PMID:25741868
- Vcp: ISO from ClinVar PMID:21387114
- Vdr: ISO from ClinVar PMID:25741868
- Vip: ISO from CTD PMID:11357950
- Vldlr: ISO from ClinVar PMID:18414213
- Vps13b: ISO from ClinVar PMID:12730828
- Vps4a: ISO from ClinVar PMID:25741868
- Vrk1: ISO from CTD PMID:21937992
- Vwf: ISO from ClinVar PMID:12649144
- Wac: ISO from ClinVar PMID:25741868
- Washc4 (WASH complex subunit 4): ISO from ClinVar PMID:25741868
- Wdfy3: ISO from ClinVar PMID:25741868
- Wdr19 (WD repeat domain 19): ISO from ClinVar PMID:23683095
- Wdr26: ISO from ClinVar PMID:25741868
- Wdr37: ISO from ClinVar PMID:25741868
- Wdr45: ISO from ClinVar PMID:23176820
- Wdr45b (WD repeat domain 45B): ISO from CTD PMID:21937992
- Wdr62: ISO from ClinVar PMID:17576681; ISO from CTD PMID:21937992; ISO PMID:24479948
- Wdr81: ISO from ClinVar PMID:21885617
- Wfs1: ISO from ClinVar PMID:12955714
- Wnk3: ISO from ClinVar PMID:25741868
- Wwox (WW domain-containing oxidoreductase): ISO from ClinVar PMID:25741868
- Xpo1: ISO from ClinVar PMID:25741868
- Yars1 (tyrosyl-tRNA synthetase 1): ISO from ClinVar PMID:25741868
- Ywhae: ISO from ClinVar PMID:25741868
- Ywhag (tyrosine 3-monooxygenase/tryptophan 5-monooxygenase activation protein, gamma): ISO from ClinVar PMID:25741868
- Yy1: ISO from CTD PMID:21076407; ISO from ClinVar PMID:25741868
- Zbtb18: ISO from ClinVar PMID:25741868
- Zbtb20: ISO from ClinVar PMID:25017102
- Zbtb40: ISO from CTD PMID:21937992
- Zc4h2: ISO from ClinVar PMID:25741868
- Zcchc8: ISO from CTD PMID:21937992
- Zdhhc9: ISO from ClinVar PMID:17436253
- Zeb2: ISO from ClinVar PMID:15121779
- Zfp142: ISO from ClinVar PMID:25741868
- Zfp292: ISO from ClinVar PMID:25741868
- Zfp335: ISO from ClinVar PMID:25741868
- Zfp462: ISO from ClinVar PMID:25741868
- Zfp469: ISO from ClinVar PMID:25741868
- Zfp516: ISO from ClinVar PMID:25741868
- Zfp526 (zinc finger protein 526): ISO from CTD PMID:21937992; ISO from ClinVar PMID:25741868
- Zfp711: ISO from ClinVar PMID:25741868
- Zfr: ISO from ClinVar PMID:25741868
- Zic2: ISO from ClinVar PMID:11285244
- Zkscan1: ISO from ClinVar PMID:25741868
- Zmiz1: ISO from ClinVar PMID:25741868
- Zmym2: ISO from ClinVar PMID:25741868; ISO from CTD PMID:28191889
- Zmym3: ISO from ClinVar PMID:25741868
- Zmynd11: ISO from ClinVar PMID:25217958
- Zmynd8: ISO from ClinVar PMID:25741868
- Zswim6: ISO from ClinVar PMID:25741868

Genes annotated directly: ISO from ClinVar (180):
Med16, Dohh, Csde1, Zic1, Capn1, Bdp1, Slitrk3, Tnrc6c, Dnajc28, Pcnx2, Rp1l1, Tanc1, Myocd, Syncrip, Ddx54, Mtss2, Gk, Ahctf1, Carnmt1, Washc5, Garnl3, Eif4a2, Phka1, Eprs1, Iqgap1,
Agmo, Tnfrsf11a, Ice2, Kcna1, Sms, Hepacam, Lrba, Prkd1, Slitrk2, Mybpc1, Slc35a2, Eif5a, Lyset, Slc2a4, Dscaml1, Pold4, Grm1, Snx25, Bfsp2, Ggcx, Aqp4, Ptpn4, Dsc3, Pgap2, Prr12,
Tcf12, Fhip2a, Pde10a, Kiaa1328, Cntn4, Kif5c, Porcn, Bcl11b, Nckap1, Ndufb11, Plscr3, Cat, Fgf11, Ms4a10, Ndufc2, Plec, Or5an1, Eif2s3, Kcnd2, Pc, Mdga2, Ralgapb, Zdhhc16, Kidins220, Ctnnd2,
Erbb4, Pacsin3, Adgrv1, Slc6a19, Kcnn2, Gab1, Btbd9, Cep41, Agpat3, Wasf1, Drd2, Pgk1, Arhgap31, Ptprt, Katnb1, Snrnp200, Rph3a, Synj2, Srgap2, Atp10b, Mlycd, Slc45a1, Akap6, Ssh3, Cdon,
Gal, Ddx10, Rubcn, Brd4, Naga, Mcoln1, Sema5a, Dnajc5, Gnai1, Tmem63c, Phactr1, Cacng7, Unc13a, Vrk2, Lamc1, Adcy2, Sorbs1, Eef2, Dnm1, Cdk16, Naa30, Wnk2, Cnnm2, Ube2a, Gabra2,
Ptgr2, Mid1, Clip1, Otud5, Tpr, Dock3, Dnhd1, Gys2, Satb1, Ulk4, Bod1, Taf9b, Map2, Hmgb1, Cd3d, Fxr1, Akt3, Nxf1, Gigyf1, Hspd1, Akna, Pdia3, Atpaf2, Ncor1, Chrnb1,
Slc1a4, Rab3gap1, Or4c3, Gch1, Pax5, Tbrg1, C3h11orf96, Dip2b, Gpd1, Scyl1, Kif16b, Sf3b4, Rpl10, Ivd, Lrp1b, Mafb, Ints1, Tmem63b, Pcsk7, Lemd3, Tcof1, Macf1, Slc12a6, Mmp2, Taf1c,
Pdzd4, Cwf19l1, Nrxn3, Casp4, Trex2

Shown not to apply (1):
- Cc2d2a : no association, ISO PMID:22023432
